Organism: Homo sapiens
Source: miEAA, miRPathDB GO Biological process mature

microRNAs (42):
hsa-miR-27a-3p, hsa-miR-125a-5p, hsa-miR-146a-5p, hsa-miR-148a-3p, hsa-miR-451a, hsa-miR-29a-3p, hsa-miR-22-3p, hsa-miR-29b-3p, hsa-miR-8089, hsa-miR-133a-3p, hsa-miR-29c-3p, hsa-miR-130a-3p, hsa-miR-34c-5p, hsa-miR-25-3p, hsa-miR-133b, hsa-miR-132-3p, hsa-miR-34a-3p, hsa-miR-574-3p, hsa-miR-21-5p, hsa-miR-135a-5p, hsa-miR-200a-3p, hsa-miR-200c-3p, hsa-miR-155-5p, hsa-miR-124-3p, hsa-miR-452-5p,
hsa-miR-487b-3p, hsa-miR-4667-5p, hsa-miR-152-3p, hsa-miR-145-5p, hsa-miR-34b-5p, hsa-miR-150-3p, hsa-miR-26a-5p, hsa-miR-146b-5p, hsa-miR-4700-5p, hsa-miR-130b-3p, hsa-miR-429, hsa-miR-663a, hsa-miR-212-3p, hsa-miR-1-5p, hsa-miR-200b-3p, hsa-miR-34a-5p, hsa-miR-24-3p

microRNA set: fibroblast proliferation
